GO term: ubiquitin ligase activator activity
Species: Sus scrofa
Database: Gene Ontology annotations
Description: Binds to and increases the activity of a ubiquitin ligase.
Identifier: GO:1990757
Parent terms: is a ubiquitin-protein transferase activator activity
Aspect: molecular function
Evidence codes: IBA biological aspect of ancestor; IEA electronic annotation

Genes annotated directly (3):
- CDC20 (cell division cycle 20): enables, IBA
- CDC20B (cell division cycle 20B): enables, IBA
- PEX12 (peroxisomal biogenesis factor 12): enables, IBA; IEA

Genes annotated directly: enables, IEA (4):
- BTRC (beta-transducin repeat containing E3 ubiquitin protein ligase)
- RBCK1 (RANBP2-type and C3HC4-type zinc finger containing 1)
- ENTREP1 (endosomal transmembrane epsin interactor 1)
- SKP1 (S-phase kinase associated protein 1)
